Organism: Homo sapiens
Source: Harmonizome dataset Pathway Commons Protein-Protein Interactions
Set type: interacting protein
Association: protein-protein associations from low-throughput or high-throughput protein-protein interaction data
Measurement: association by data aggregation

Genes (64):
- ADRA1A (adrenoceptor alpha 1A)
- PDYN (prodynorphin)
- ADRA2B (adrenoceptor alpha 2B)
- GNAO1 (G protein subunit alpha o1)
- ATP4A (ATPase H+/K+ transporting subunit alpha)
- GNG4 (G protein subunit gamma 4)
- GNG3 (G protein subunit gamma 3)
- PRKACG (protein kinase cAMP-activated catalytic subunit gamma)
- GNAI3 (G protein subunit alpha i3)
- GNAT2 (G protein subunit alpha transducin 2)
- HTR1D (5-hydroxytryptamine receptor 1D)
- PENK (proenkephalin)
- SNAP23 (synaptosome associated protein 23)
- STX4 (syntaxin 4)
- PPP1CA (protein phosphatase 1 catalytic subunit alpha)
- GNA14 (G protein subunit alpha 14)
- SLC6A2 (solute carrier family 6 member 2)
- DRD5 (dopamine receptor D5)
- GNG8 (G protein subunit gamma 8)
- CHRM2 (cholinergic receptor muscarinic 2)
- CHRM4 (cholinergic receptor muscarinic 4)
- GNB3 (G protein subunit beta 3)
- ADRA1B (adrenoceptor alpha 1B)
- PRKX (protein kinase cAMP-dependent X-linked catalytic subunit)
- DRD1 (dopamine receptor D1)
- SLC6A3 (solute carrier family 6 member 3)
- HTR1F (5-hydroxytryptamine receptor 1F)
- GNB2 (G protein subunit beta 2)
- ADRB1 (adrenoceptor beta 1)
- MAX (MYC associated transcriptional regulator X)
- PPP1CC (protein phosphatase 1 catalytic subunit gamma)
- PRKAR2A (protein kinase cAMP-dependent type II regulatory subunit alpha)
- PRKACB (protein kinase cAMP-activated catalytic subunit beta)
- GRM2 (glutamate metabotropic receptor 2)
- GNAI2 (G protein subunit alpha i2)
- GRM3 (glutamate metabotropic receptor 3)
- UBC (ubiquitin C)
- NSF (N-ethylmaleimide sensitive factor, vesicle fusing ATPase)
- PRKACA (protein kinase cAMP-activated catalytic subunit alpha)
- E2F1 (E2F transcription factor 1)
- HTR1A (5-hydroxytryptamine receptor 1A)
- ADRA2A (adrenoceptor alpha 2A)
- GNG11 (G protein subunit gamma 11)
- BCAP31 (B cell receptor associated protein 31)
- STX1B (syntaxin 1B)
- HNF4A (hepatocyte nuclear factor 4 alpha)
- GNA11 (G protein subunit alpha 11)
- STX1A (syntaxin 1A)
- VAPA (VAMP associated protein A)
- GNB4 (G protein subunit beta 4)
- VAPB (VAMP associated protein B and C)
- GNAI1 (G protein subunit alpha i1)
- TRH (thyrotropin releasing hormone)
- TAF1 (TATA-box binding protein associated factor 1)
- MYC (MYC proto-oncogene, bHLH transcription factor)
- GNAQ (G protein subunit alpha q)
- HTR1E (5-hydroxytryptamine receptor 1E)
- POMC (proopiomelanocortin)
- ADRA2C (adrenoceptor alpha 2C)
- OXTR (oxytocin receptor)
- GNB1 (G protein subunit beta 1)
- HTR1B (5-hydroxytryptamine receptor 1B)
- AVP (arginine vasopressin)
- PRKAR2B (protein kinase cAMP-dependent type II regulatory subunit beta)

Set: VAMP1
vesicle-associated membrane protein 1 (synaptobrevin 1). Synapotobrevins, syntaxins, and the synaptosomal-associated protein SNAP25 are the main components of a protein complex involved in the docking and/or fusion of synaptic vesicles with the presynaptic membrane. The protein encoded by this gene is a member of the vesicle-associated membrane protein (VAMP)/synaptobrevin family. Mutations in this gene are associated with autosomal dominant spastic ataxia 1. Multiple alternative splice variants have been described, but the full-length nature of some variants has not been defined. [provided by RefSeq, Jul 2014] (NCBI Entrez Gene Database, 6843)
Link: http://www.ncbi.nlm.nih.gov/gene/6843
